male gonad development
Homo sapiens, Gene Ontology annotations

The process whose specific outcome is the progression of the male gonad over time, from its formation to the mature structure.

Identifier: GO:0008584
Synonyms: testicular development; testis development
Parent terms: is a gonad development; part of development of primary male sexual characteristics
Child terms with annotated genes: Leydig cell differentiation (2); Sertoli cell differentiation (12); seminiferous tubule development (4)
Aspect: biological process
Evidence codes: IBA biological aspect of ancestor; IEA electronic annotation; IEP expression pattern; IGI genetic interaction; IMP mutant phenotype; ISS sequence or structural similarity; TAS traceable author statement

Genes annotated directly (33):
- SRD5A2 (steroid 5 alpha-reductase 2): involved in, IMP PMID:1944596; IBA; IEA
- NCOA4 (nuclear receptor coactivator 4): involved in, TAS PMID:8643607
- AKR1C3 (aldo-keto reductase family 1 member C3): involved in, IEP PMID:19942269
- NR0B1 (nuclear receptor subfamily 0 group B member 1): involved in, IMP PMID:7990958; IBA
- FSHR (follicle stimulating hormone receptor): involved in, IEP PMID:17848411; IBA
- DNAAF11 (dynein axonemal assembly factor 11): involved in, IEA; ISS PMID:10775177
- KITLG (KIT ligand): involved in, IEP PMID:17848411
- FGF9 (fibroblast growth factor 9): involved in, IEP PMID:17848411
- NR5A1 (nuclear receptor subfamily 5 group A member 1): involved in, IMP PMID:10369247; IMP PMID:27378692; TAS PMID:9590178
- LHB (luteinizing hormone subunit beta): involved in, TAS PMID:6785294
- SOX8 (SRY-box transcription factor 8): involved in, ISS
- UTF1 (undifferentiated embryonic cell transcription factor 1): involved in, IEP PMID:18281244
- MAMLD1 (mastermind like domain containing 1): involved in, IEP PMID:17848411
- SRD5A1 (steroid 5 alpha-reductase 1): involved in, IBA; IEA
- MEA1 (male-enhanced antigen 1): involved in, TAS PMID:2813404
- INHBA (inhibin subunit beta A): involved in, IGI with UniProtKB:Q04999 PMID:10932194
- ZFP42 (ZFP42 zinc finger protein): involved in, IEP PMID:18281244
- KIT (KIT proto-oncogene, receptor tyrosine kinase): involved in, IEP PMID:17848411
- GATA4 (GATA binding protein 4): involved in, IEP PMID:17848411; IMP PMID:21220346
- WNT2B (Wnt family member 2B): involved in, IEP PMID:17848411
- GATA6 (GATA binding protein 6): involved in, IEP PMID:17848411
- SOX9 (SRY-box transcription factor 9): involved in, IEP PMID:17848411; IMP PMID:8640233
- WNT5A (Wnt family member 5A): involved in, IEP PMID:17848411
- PRKACG (protein kinase cAMP-activated catalytic subunit gamma): involved in, TAS PMID:9598317
- LHCGR (luteinizing hormone/choriogonadotropin receptor): involved in, TAS PMID:7719343; IBA
- TFAP2C (transcription factor AP-2 gamma): involved in, IEP PMID:17848411
- MSH2 (mutS homolog 2): involved in, ISS
- WT1 (WT1 transcription factor): involved in, IEP PMID:17848411
- SOX15 (SRY-box transcription factor 15): involved in, TAS PMID:9540826
- GATA1 (GATA binding protein 1): involved in, IMP PMID:10700180
- WNT4 (Wnt family member 4): involved in, IMP PMID:11283799; IEP PMID:17848411
- CSDE1 (cold shock domain containing E1): involved in, TAS PMID:2204029
- RBMY1B (RNA binding motif protein Y-linked family 1 member B): involved in, IMP PMID:9598316

Genes annotated directly: involved in, IBA (10):
ADAM18, ADAM2, ADAM20, ADAM21, ADAM29, ADAM30, ADAM32, AR, C18orf63, TEX19

Genes annotated directly: involved in, IEA (22):
NCOA1 MMP14 INHA RNF38 BOK AMHR2 CTNNA1 GJA1 GFRA1 TLR9 RARA PRPS1 FER NKX3-1 ACE REN INSR CBL INHBB ADAM15 PRPS1L1 NASP

Genes annotated directly: involved in, ISS; IEA (4):
- GATA3 (GATA binding protein 3)
- LRP2 (LDL receptor related protein 2)
- SIX4 (SIX homeobox 4)
- TGFB2 (transforming growth factor beta 2)

Further genes annotated to more specific terms (11):
ADGRG1, AMH, CCND1, DMRT1, FLNA, ING2, NR5A2, NTRK1, RAB13, SCX, TCF21
